microRNA set: RCAN1
Species: Homo sapiens
Database: miEAA, NPInter mature

microRNAs (84):
hsa-miR-367-3p, hsa-miR-1257, hsa-miR-3144-3p, hsa-miR-708-3p, hsa-miR-374a-3p, hsa-miR-7-1-3p, hsa-miR-520d-3p, hsa-miR-643, hsa-miR-181b-5p, hsa-miR-513c-5p, hsa-miR-466, hsa-miR-512-3p, hsa-miR-1294, hsa-miR-155-3p, hsa-miR-513a-3p, hsa-miR-27b-3p, hsa-miR-4303, hsa-miR-4320, hsa-miR-187-3p, hsa-miR-195-3p, hsa-miR-3167, hsa-miR-369-3p, hsa-miR-374c-5p, hsa-miR-616-3p, hsa-miR-545-3p,
hsa-miR-219a-1-3p, hsa-miR-655-3p, hsa-miR-16-2-3p, hsa-miR-197-3p, hsa-miR-3185, hsa-miR-1972, hsa-miR-4275, hsa-miR-885-3p, hsa-miR-373-3p, hsa-miR-518a-3p, hsa-miR-181d-5p, hsa-miR-27a-3p, hsa-miR-876-3p, hsa-miR-496, hsa-miR-495-3p, hsa-miR-125b-2-3p, hsa-miR-920, hsa-miR-33a-3p, hsa-miR-607, hsa-miR-1324, hsa-miR-92a-1-5p, hsa-miR-323a-3p, hsa-miR-572, hsa-miR-205-3p, hsa-miR-1306-3p,
hsa-miR-138-2-3p, hsa-miR-181a-3p, hsa-miR-527, hsa-miR-33b-3p, hsa-miR-433-3p, hsa-miR-3148, hsa-miR-514b-3p, hsa-miR-2053, hsa-miR-550a-5p, hsa-miR-4272, hsa-miR-5195-3p, hsa-miR-532-3p, hsa-miR-143-3p, hsa-miR-7-2-3p, hsa-miR-549a-3p, hsa-miR-939-5p, hsa-miR-670-3p, hsa-miR-425-3p, hsa-miR-524-3p, hsa-miR-28-3p, hsa-miR-4276, hsa-miR-455-3p, hsa-miR-302c-3p, hsa-miR-374b-3p, hsa-miR-154-3p,
hsa-miR-377-3p, hsa-miR-935, hsa-miR-634, hsa-miR-17-3p, hsa-miR-6835-3p, hsa-miR-145-3p, hsa-miR-548c-3p, hsa-miR-379-3p, hsa-miR-1304-5p
